Waardenburg Syndrome Type 2F
Rattus norvegicus, Rat Genome Database disease ontology annotations

Waardenburg Syndrome characterized by congenital or neonatal-onset sensorineural hearing loss and altered pigmentation of the iris, hair, and skin. Caused by homozygous mutation in the KITLG gene on chromosome 12q21.

Identifier: DOID:9000750
Synonyms: WAARDENBURG SYNDROME 2F; WAARDENBURG SYNDROME, IIA 2F; WS2F
Parent terms: is a Waardenburg Syndrome Type 2
Evidence codes: ISO sequence orthology

Genes annotated directly (2):
- Kitlg (KIT ligand): ISO from OMIM; ISO from ClinVar PMID:16199547
- Mtfmt (mitochondrial methionyl-tRNA formyltransferase): ISO from ClinVar PMID:25741868
